# Psychiatric Symptom

Organism: Homo sapiens
Source: Harmonizome dataset DisGeNET Gene-Phenotype Associations
Set type: phenotype
Association: gene-phenotype associations curated from genetic association studies
Measurement: genetic association by data aggregation from genome-wide association and other genetic association studies

Genes (91):
- ACE (angiotensin I converting enzyme)
- ADAMTS2 (ADAM metallopeptidase with thrombospondin type 1 motif 2)
- ADIPOQ (adiponectin, C1Q and collagen domain containing)
- AKT1 (AKT serine/threonine kinase 1)
- ALAD (aminolevulinate dehydratase)
- APOE (apolipoprotein E)
- ARSD (arylsulfatase D)
- AVP (arginine vasopressin)
- BDNF (brain derived neurotrophic factor)
- BST1 (bone marrow stromal cell antigen 1)
- C9orf72 (C9orf72-SMCR8 complex subunit)
- CARTPT (CART prepropeptide)
- CCL5 (C-C motif chemokine ligand 5)
- CDKL5 (cyclin dependent kinase like 5)
- CNTNAP2 (contactin associated protein 2)
- COMT (catechol-O-methyltransferase)
- CRP (C-reactive protein)
- CSF2 (colony stimulating factor 2)
- CYP2D6 (cytochrome P450 family 2 subfamily D member 6 (gene/pseudogene))
- DISC1 (DISC1 scaffold protein)
- DRD3 (dopamine receptor D3)
- FAAH2 (fatty acid amide hydrolase 2)
- FKBP5 (FKBP prolyl isomerase 5)
- FMR1 (fragile X messenger ribonucleoprotein 1)
- GAD1 (glutamate decarboxylase 1)
- GFAP (glial fibrillary acidic protein)
- GRIN1 (glutamate ionotropic receptor NMDA type subunit 1)
- GRIN2B (glutamate ionotropic receptor NMDA type subunit 2B)
- GRM3 (glutamate metabotropic receptor 3)
- HCRT (hypocretin neuropeptide precursor)
- HSD17B6 (hydroxysteroid 17-beta dehydrogenase 6)
- HTR1A (5-hydroxytryptamine receptor 1A)
- HTR2A (5-hydroxytryptamine receptor 2A)
- HTT (huntingtin)
- IGFALS (insulin like growth factor binding protein acid labile subunit)
- KLF7 (KLF transcription factor 7)
- KRT7 (keratin 7)
- LAMC2 (laminin subunit gamma 2)
- LGI1 (leucine rich glioma inactivated 1)
- LRRK2 (leucine rich repeat kinase 2)
- MAOA (monoamine oxidase A)
- MAPT (microtubule associated protein tau)
- MIF (macrophage migration inhibitory factor)
- MTA2 (metastasis associated 1 family member 2)
- MTOR (mechanistic target of rapamycin kinase)
- NOS1 (nitric oxide synthase 1)
- NOS2 (nitric oxide synthase 2)
- NOTCH3 (notch receptor 3)
- NR3C1 (nuclear receptor subfamily 3 group C member 1)
- NR5A1 (nuclear receptor subfamily 5 group A member 1)
- OXTR (oxytocin receptor)
- PANK2 (pantothenate kinase 2)
- PIK3CA (phosphatidylinositol-4,5-bisphosphate 3-kinase catalytic subunit alpha)
- PIK3CB (phosphatidylinositol-4,5-bisphosphate 3-kinase catalytic subunit beta)
- PIK3CD (phosphatidylinositol-4,5-bisphosphate 3-kinase catalytic subunit delta)
- PIK3CG (phosphatidylinositol-4,5-bisphosphate 3-kinase catalytic subunit gamma)
- PINK1 (PTEN induced kinase 1)
- PLA2G6 (phospholipase A2 group VI)
- POMC (proopiomelanocortin)
- PPP2R2B (protein phosphatase 2 regulatory subunit Bbeta)
- PRNP (prion protein (Kanno blood group))
- PSEN1 (presenilin 1)
- PTEN (phosphatase and tensin homolog)
- RETN (resistin)
- SCLY (selenocysteine lyase)
- SGCE (sarcoglycan epsilon)
- SIAE (sialic acid acetylesterase)
- SLC22A2 (solute carrier family 22 member 2)
- SLC25A1 (solute carrier family 25 member 1)
- SLC6A3 (solute carrier family 6 member 3)
- SLC6A4 (solute carrier family 6 member 4)
- SMIM20 (small integral membrane protein 20)
- SMN1 (survival of motor neuron 1, telomeric)
- SMN2 (survival of motor neuron 2, centromeric)
- SOD1 (superoxide dismutase 1)
- SPX (spexin hormone)
- TAL1 (TAL bHLH transcription factor 1, erythroid differentiation factor)
- TBX1 (T-box transcription factor 1)
- TNF (tumor necrosis factor)
- TPH2 (tryptophan hydroxylase 2)
- TPI1 (triosephosphate isomerase 1)
- TRD (T cell receptor delta locus)
- TREM2 (triggering receptor expressed on myeloid cells 2)
- TRPC4 (transient receptor potential cation channel subfamily C member 4)
- TRPC5 (transient receptor potential cation channel subfamily C member 5)
- TSHZ1 (teashirt zinc finger homeobox 1)
- VPS35 (VPS35 retromer complex component)
- WFS1 (wolframin ER transmembrane glycoprotein)
- XPR1 (xenotropic and polytropic retrovirus receptor 1)
- ZBP1 (Z-DNA binding protein 1)
- ZNF354C (zinc finger protein 354C)

Link: https://www.disgenet.org/browser/0/1/0/C0233401
